Organism: Homo sapiens
Source: ChEA3 tissue library, colon
Content: genes co-expressed with the factor in samples of this tissue

Co-expressed genes (300):
INTS6, AGO3, ZBTB37, MPV17L, LRCH3, SMAD2, ZNF8, GPALPP1, SBF2, ADAMTSL3, N4BP2L2, SLC60A2, NRDE2, KIAA1328, ZNF264, SFT2D2, CCDC125, TMEM212, RPS6KA5, ZNF283, GK5, ZNF554, TBC1D32, ZNF506, HELB,
USP33, CFAP54, KPNA5, SHPRH, ZNF431, SCAI, BMPR1A, CSPG4P12, ZNF713, ZNF788P, ODF2L, METTL21A, ASB3, FBXL20, LRIG2, TMEM182, KCNB1, ZBTB8A, GABPB2, ZNF766, ZNF426, SLC25A16, AC004813.1, PIK3C3, ZFP14,
NEDD4, ASTN2, YIPF4, ZNF26, RNF115, ZNF483, PCDHGA6, TYW5, RP11-124L9.2, BRWD1, MAB21L3, CNKSR3, IRGQ, TMEM45A, HOOK3, CA5A, MORC4, FSIP2, ZNF347, PPIP5K2, GTF2IRD2, ZNF850, ZNF562, FRK, C15orf40,
DNAL1, MDM4, PIAS2, EYS, HTN3, RP11-47I22.4, RPAP2, WDR31, ARIH1, ZNF844, ZNF519, MIPOL1, ZNF527, FBXO22, FAM228B, SLC35E3, ZNF383, ZNF791, ATP9B, TMEM192, RAD51D, RP11-307A17.2, STK3, USP49, ZSCAN30,
MAPKAPK5, ORC4, CLN5, WDPCP, CCDC150, ZNF670-ZNF695, TAF8, RP11-10O17.1, KCNC4, ICA1L, ZNF445, KAT7, ZNF665, ZNF793, PCNX4, MMS22L, ZNF891, TSPAN10, RICTOR, KIAA1958, THAP6, RPP14, XPNPEP3, ATP6V0A2, PGBD4,
STK33, ICE2, NPHP3, TRIM72, TEX9, BLOC1S6, ABRAXAS1, TMEM116, KCNE4, PLEKHA5, GPR82, ZNF70, ZDHHC15, ZNF765, DMAC2L, ZBTB8B, FAM227A, SOD2, CYSLTR1, INTU, HERC4, MTO1, ATXN3, PUS7L, LYRM7,
VPS13B, SAG, FTO, ZNF621, ZNF280D, ZNF780B, HEMK1, AS3MT, ARID1B, OLA1P3, ANGEL2, AP4S1, WTIP, HYPK, PTGR2, AL023806.1, TRMT9B, MYLK3, AC156455.2, ZNF714, CRX, FAM241A, FBXL2, TRPM7, MLANA,
SSTR2, KCNG4, KCTD19, DLEU1, ZNF169, TOR1AIP2, ZNF674, METTL8, ZNF382, LRRC57, COX18, HNRNPA1P54, NEGR1, NME7, CCDC122, TTC7B, CC2D2A, MED28, CYB5R5, YAF2, DNAJC10, TRUB2, DDHD1, AC017081.1, AC017081.3,
CCDC171, SCAND2P, FAM221A, GRAMD4P3, TMEM106B, LIN28A, DENND2C, MIGA1, SCD5, XRCC2, POU5F2, P2RX5-TAX1BP3, ZNF419, SLC4A5, AC109486.1, RP11-586D19.1, ATM, AACS, DDHD2, ZNF37BP, CEACAM22P, KYNU, S100PBP, HAP1, ZNF774,
GARNL3, USP8, ZNF605, PLEKHA1, DTWD1, KRABD5, THADA, FBXL4, CTD-2521M24.4, RAB21, IGHVII-30-43, RP11-646I6.3, ARL10, IMPG2, SMG1, CATSPER2, SLC16A7, FRRS1L, MRE11, ALG10B, PDP2, NKAP, PCDH11Y, RILPL1, TRIM13,
CPLANE1, RP11-124D2.7, SHISA9, ZNF66, CFAP74, CFAP97D1, CFLAR, FOXL2NB, MORN3, ARSG, CCDC144A, IFT81, SFXN2, RP11-111M22.2, ZNF738, DAND5, RP11-58E21.1, TCF23, SZT2, MYO9A, PCNX2, ZNF675, TBC1D8B, MAP3K13, CCDC144CP,
TRAPPC2, KLRD1, STAC2, ZNF639, MSH5, RSPH3, NPFFR1, NANOG, LCLAT1, ADAM32, BCAS3, AC110926.4, FUT9, ASB18, DNAH6, MIR9-1HG, RP11-536C10.3, CA5B, TRIM41, PGM5P2, SLC4A8, KIAA2012, ZBTB25, SLC36A2, GFOD2

Transcription factor: TFDP2 (transcription factor Dp-2)
